Organism: Homo sapiens
Source: miEAA, miRTarBase mature

microRNAs (11):
- hsa-miR-181a-5p
- hsa-miR-132-3p
- hsa-miR-125b-5p
- hsa-miR-320a-3p
- hsa-miR-16-5p
- hsa-miR-10a-5p
- hsa-miR-615-3p
- hsa-miR-196a-5p
- hsa-miR-24-3p
- hsa-miR-877-3p
- hsa-miR-501-5p

microRNA set: TAF15
